TCF3 human tf ARCHS4 coexpression
Homo sapiens, Enrichr library ARCHS4 TFs Coexp

Set type: genes whose expression correlates most with the named gene across public RNA-seq samples
Resource: http://amp.pharm.mssm.edu/archs4

Genes (299):
MCM4, USP19, U2AF2, HNRNPD, EIF4H, EIF4G1, NSD2, ANP32A, THOP1, SRF, BCR, AP3D1, CSNK1G2, ALYREF, WIZ, ZNF512B, DNM2, VARS1, DOT1L, ANAPC2, STK11, MAML1, ZNF598, HNRNPUL2, LLGL1,
PRRC2B, PPP6R1, SZRD1, CARMIL2, MKI67, ARHGDIA, SMPD4, MYBL2, CTB-50L17.10, EIF3B, MCM7, MCM2, CARM1, ANKRD52, RANGAP1, TEAD2, HNRNPU, KDM5C, TACC3, PARP1, SMG5, LONP1, APH1A, INO80E, TAOK2,
BTBD2, CD19, PFKL, ZDHHC8, KIFC1, TRAF4, MAZ, NT5DC2, SMARCB1, HDAC7, NUP210, EEF2, HASPIN, MEN1, NOP14, RPSA, SPINDOC, HNRNPA1, SF1, MED12, PES1, PBX2, KLF16, CLASRP, ATP13A1,
POLRMT, CIC, ENTR1, FZR1, SNRNP200, E2F1, SRSF1, DDX11, MOGS, SND1, STRN4, HCFC1, DCAF15, CD79A, REXO1, SETD1A, SYMPK, SNRPA, RNF44, ZC3H7B, INTS1, ZMIZ2, CIZ1, ERF, UBE2O,
MKNK2, ZNF768, NUP188, NACC1, CHERP, ESPL1, USP5, SENP3, POM121, TRAF7, NOC2L, POLD1, PRPF19, TKT, MCM5, INCENP, SLC4A2, LDB1, LMNB1, MCM6, CDT1, ZNF282, ZNF865, RECQL4, MDC1,
TMEM259, ABL1, ILF3, ATXN7L3, LMNB2, HIRA, TCOF1, PLCG1, CHD4, GCN1, HDGF, SAPCD2, SEPTIN9, CCAR2, CSK, PHF19, WDR5, SCRIB, KPNB1, HMGA1, H2AX, ACIN1, GIGYF1, SMARCD1, NCOR2,
TRRAP, TIMELESS, PRMT1, BAX, GLYR1, CAD, TTLL12, MTA2, NOP9, NELFB, AHCY, PSMD3, SCAF1, CPSF1, FSCN1, DHX37, SSRP1, EEF1G, PRR12, SREBF2, SMARCC1, QSOX2, CAPN15, RPL28, MBD3,
ATXN2L, UPF1, RNF40, NUP205, PKMYT1, HNRNPAB, LIG1, BSG, EDC4, SF3B2, BAG6, H1-10, UBTF, YBX1, IPO4, PDCD11, PCBP1, SRRM2, SMARCD2, N4BP3, SYVN1, SF3A2, HNRNPM, TMPO, PCNX3,
WDR6, CBX2, PRPF8, SERBP1, NUP153, RCC1, NEURL4, SHMT2, INPPL1, ASXL1, KDM1A, GNB1, FUS, FOXM1, CPSF7, RPS17, SRCAP, GATAD2A, PRRC2A, DDX54, PTPN23, RPL4, SAFB, BOP1, RPS11,
TFDP1, RPL29, LSM14B, TUBB, HNRNPUL2-BSCL2, GTF3C1, KHDRBS1, RPL7A, SUPT6H, POM121C, TAF15, PTBP1, MTA1, XAB2, ZBTB12, SLC25A6, MYBBP1A, EEF1A1, TONSL, RAVER1, IRAK1, NONO, DAZAP1, KHSRP, NDOR1,
POLE, PABPN1, UBA1, AXIN1, HNRNPA3, CNOT3, DUS1L, EHMT2, PRKCSH, LARP1, PAX5, SF3A1, CDCA5, PKN1, CLUH, DHX38, DDX39B, TAF6, RCOR2, SART1, REPIN1, FBXL19, PABPC4, SMARCA4, RPL12,
CNOT1, PELP1, SRRT, PDAP1, ZNF777, SFPQ, HNRNPUL1, RABL6, RPL8, SBF1, CHTF18, SNRNP70, GANAB, AKT1, BAZ2A, FBRSL1, UBE2S, NCAPD2, RCC2, HNRNPL, CHAF1A, SLC1A5, KMT2B, ATAD3A
